Set: Chronic Myeloproliferative Disorder
Species: Homo sapiens
Database: Harmonizome dataset DisGeNET Gene-Disease Associations
Link: https://www.disgenet.org/browser/0/1/0/C1292778
Set type: disease
Association: gene-disease associations curated from genetic association studies
Measurement: genetic association by data aggregation from genome-wide association and other genetic association studies

Genes (349):
AADAC, ABCA1, ABCB1, ABCG1, ABL1, ACVR1, ADCYAP1R1, AGER, AHSA1, AIMP2, AKT1, ALK, ALOX15, ALOX5, ANPEP, APEX1, AR, ARG1, ASXL1, ATN1, ATR, ATRIP, AURKA, AURKB, BCAM,
BCL2, BCR, BCS1L, BDNF, BLOC1S2, BNIP3, CALB1, CALCA, CALR, CASP3, CBL, CBLB, CCDC28A, CCDC88C, CCL3, CCP110, CD177, CD274, CD33, CD34, CD69, CDC6, CDK6, CDT1, CEBPA,
CEL, CENPE, CENPF, CEP43, CEP85L, CHI3L1, CHIT1, CHTOP, CISH, CNTNAP1, CNTRL, COL11A2, COPS5, COPS6, CREBBP, CRK, CSF1R, CSF2, CSF3, CSF3R, CSH1, CSH2, CTNNB1, CXCL10, CXCL12,
CXCL8, CXCR4, DCTN6, DDX41, DKK1, DKK3, DNA2, DNER, DNMT3A, DTL, DUSP2, EBI3, EFCAB6, EGFR, EGR1, EP300, EPHB2, EPO, EPOR, ERBB2, ERCC8, ETV6, EVPL, EZH2, F2,
F5, FANCB, FAS, FASLG, FBXW4, FECH, FGFR1, FGFR1OP2, FIP1L1, FLI1, FLII, FLT3, FN1, FOXP1, FUT1, FUT4, GATA1, GATA2, GATA3, GDF15, GFI1, GLI1, GLS, GMNN, GP6,
GPRC5A, GPX1, GRAP2, GRIN2A, GSTM1, GSTT1, H2AX, HAMP, HBS1L, HDAC11, HDAC6, HDAC8, HDAC9, HFE, HIF1A, HMGA2, HOXA10, HOXA9, HPRT1, HSPA4, HSPA9, IDH1, IDH2, IDS, IFI27,
IFNA1, IFNA13, IFNA2, IFNL3, IFT88, IGF1, IGF2, IGH, IKZF1, IL10, IL18R1, IL1B, IL27RA, IL2RA, IL3, IL31, IL33, IL6, INPP5D, IRAK1, IRF8, IRS1, IRS2, ISG20, ITGA2B,
JAK1, JAK2, JAK3, JARID2, JMJD1C, JUNB, KAT5, KIT, KITLG, KLF6, KMT2A, KRAS, L1TD1, L3MBTL1, LDB3, LGALS1, LGALS3, LIG4, LIN28A, LOX, LYN, MAP2K7, MAPK1, MAPK14, MAPK3,
MCAM, MDM2, MECOM, MEIS1, MPL, MPO, MSC, MST1, MTOR, MTTP, MVD, MYB, MYC, MYH7, NAAA, NCF1, NES, NF1, NFE2, NIN, NOS1, NOS2, NOS3, NPM1, NPY1R,
NPY5R, NR0B2, NRAS, NTRK1, NUMA1, NUP98, ODC1, ORC1, ORC4, ORC6, OSM, P2RY12, PAFAH1B1, PAMR1, PARP1, PCM1, PCNA, PCNT, PCYT1A, PDCD1, PDGFRA, PDGFRB, PFKFB3, PIGA, PIK3CA,
PIK3CB, PIK3CD, PIK3CG, PIM1, PLAT, PLEK2, POFUT1, POLDIP2, PPARG, PRAME, PRB1, PRMT5, PRSS27, PSMA7, PSMD9, PSMG1, PTCH2, PTK2B, PTPN11, PTPN6, PTPRC, PTX3, RAC1, RAD51, RARA,
RARB, RARS1, RASA1, RECQL5, RET, RNF19A, RPS6KA3, RRBP1, RUNX1, RUNX1T1, RUNX3, S100A12, S100A4, S100A8, S100A9, SCT, SERPINE1, SETBP1, SETD2, SF3B1, SGSM3, SH2B3, SLC25A21, SOAT1, SOCS1,
SOCS2, SOCS3, SOD1, SOD2, SPARC, SPRED1, SRF, SRSF2, STAT3, STAT5A, STAT5B, STK4, SULT1A1, SUZ12, SYK, TBC1D9, TEK, TERT, TET1, TET2, TET3, TFRC, TGFB1, TGFBI, THPO,
THRB, TICAM2, TLR4, TMED7, TMED7-TICAM2, TNF, TNFRSF11B, TP53, TPO, TRAIP, TRIM33, TYK2, VASP, VAV1, VDR, VEGFA, VIM, WDR4, WT1, XRCC4, YWHAE, ZFAND2B, ZMYM2, ZNRD2
